Organism: Homo sapiens
Source: Human Phenotype Ontology gene annotations

Genes with this phenotype in their diseases (4):
- NFKBIA (NFKB inhibitor alpha): Hypohidrotic ectodermal dysplasia with immunodeficiency (ORPHA:98813, occasional)
- PIEZO1 (piezo type mechanosensitive ion channel component 1 (Er blood group)): lymphatic malformation 6 (OMIM:616843)
- GJC2 (gap junction protein gamma 2): GJC2-related late-onset primary lymphedema (ORPHA:568051, very rare)
- IKBKG (inhibitor of nuclear factor kappa B kinase regulatory subunit gamma): Hypohidrotic ectodermal dysplasia with immunodeficiency (ORPHA:98813, occasional)

Phenotype: Genital edema
A buildup of fluid that causes swelling in the soft tissues of the genital area.
Identifier: HP:0031188
Synonyms: Genital oedema
Parent terms: is a Edema
